Disease: myopathy, distal, 7, adult-onset, X-linked
Species: Homo sapiens
Database: GenCC gene-disease validity submissions
Identifier: MONDO:0024771

Genes (1):
- SMPX (small muscle protein X-linked): strong (x-linked, Labcorp Genetics (formerly Invitae)) PMID:33974137; strong (x-linked, PanelApp Australia) PMID:21549336 PMID:21549342; supportive (x-linked recessive, Orphanet) PMID:33974137
